GO term: thyroid gland development
Species: Homo sapiens
Database: Gene Ontology annotations
Description: The process whose specific outcome is the progression of the thyroid gland over time, from its formation to the mature structure. The thyroid gland is an endoderm-derived gland that produces thyroid hormone.
Identifier: GO:0030878
Parent terms: is a gland development; part of endocrine system development
Aspect: biological process
Evidence codes: IEA electronic annotation; IEP expression pattern; IMP mutant phenotype; ISS sequence or structural similarity

Genes annotated directly (11):
- NKX2-1 (NK2 homeobox 1): involved in, IMP PMID:11854319; IEP PMID:15494458
- FOXE1 (forkhead box E1): involved in, IEP PMID:15494458; IMP PMID:9697705
- EDNRA (endothelin receptor type A): involved in, IEA
- EDN1 (endothelin 1): involved in, IEA
- NKX2-5 (NK2 homeobox 5): involved in, IMP PMID:16418214; IEA
- TBX1 (T-box transcription factor 1): involved in, ISS
- TUBB1 (tubulin beta 1 class VI): involved in, IEA
- PAX8 (paired box 8): involved in, IEP PMID:1337742; IEP PMID:15494458; IMP PMID:9590296
- TG (thyroglobulin): involved in, IEP PMID:15494458
- SIX1 (SIX homeobox 1): involved in, ISS
- HOXD3 (homeobox D3): involved in, ISS
